Organism: Homo sapiens
Source: DisGeNET, all sources
Class: Sign or Symptom

Score below 0.1, mostly text-mined (7):
- CYP2D6 (cytochrome P450 family 2 subfamily D member 6 (gene/pseudogene))
- HTR3A (5-hydroxytryptamine receptor 3A)
- CYP4F3 (cytochrome P450 family 4 subfamily F member 3)
- OPRM1 (opioid receptor mu 1)
- HTR3B (5-hydroxytryptamine receptor 3B)
- CD160 (CD160 molecule)
- B3GAT1 (beta-1,3-glucuronyltransferase 1)

Disease: Vomiting, Postoperative
UMLS: C0520905
